Organism: Homo sapiens
Source: DisGeNET, all sources
Class: Pathologic Function

Score 0.3 or more (3):
- SOX4 (SRY-box transcription factor 4)
- NSD2 (nuclear receptor binding SET domain protein 2)
- STAG2 (STAG2 cohesin complex component)

Score 0.1 to 0.3 (241):
ACACA, ACTB, ACTG1, ADSL, AHCY, ALDOB, ALOX12B, ANK1, ATP6V1B2, ATRX, AVP, BMPR1A, DST, BTD, LRBA, ERCC8, AP1S1, CLCN7, COL6A1, COL7A1, COL17A1, NKX2-5, CTNS, CYP11B2, CYP19A1,
CYP27B1, CD55, DGUOK, DHODH, CYB5R3, DPYD, DPYS, SLC26A3, DSG1, EIF2S3, ENG, EPB42, FANCB, FANCG, FBN1, FGFR3, FOXG1, FOXC1, GK, GNAS, GNB1, GUCY2D, HADH, HIC1, HLCS,
HMOX1, HRAS, HSD11B2, NDST1, IL6, ITGB4, KCNH1, KRAS, KRT5, KRT14, LAMA3, LAMB3, LAMC2, LIG4, LIPA, LMNA, SMAD4, MAN2B1, MIPEP, MMP1, MOCS1, MOCS2, MMUT, MVK, MYO5B,
NDUFS4, NPHP1, NPHS1, NPR2, NRAS, PAFAH1B1, PAH, PAX6, PBX1, PHKA2, PHKG2, PIGH, PITX2, PPM1B, PRPS1, MASP1, PEX19, ABCD4, PEX5, RAD51, RBBP8, RPL5, RPS10, SC5D, SIX1,
SLC3A1, SLC4A1, SLC5A5, SLC10A2, SOX2, SOX11, SPR, SPTA1, SPTB, ELOVL4, ABCC8, TAT, TBX1, TAFAZZIN, TBCD, THRA, TRHR, TRPS1, TSPYL1, VDR, WFS1, XRCC2, XRCC4, YWHAE, PAX8,
NUP214, NAA10, LTBP4, OFD1, ELP1, TNFSF11, DCHS1, SLC4A4, TNFRSF11A, SUCLG1, TRIP12, PLAA, RECQL4, PIGL, PREPL, LPIN2, ZBTB24, HUWE1, SLC25A13, TCIRG1, COLEC10, RBCK1, FARS2, TBR1, AP4B1,
FTCD, MALT1, CLP1, LIAS, CHP1, NLRP1, RPGRIP1L, ADNP, NIPBL, COG4, SIN3A, PHGDH, FBXL4, SLC17A5, INTU, PGAP2, HTRA2, CCDC22, SNX10, ATP6V0A4, EXOSC3, ATL1, YARS2, SAR1B, PIGP,
UFM1, WNT4, PIGG, BCOR, PHIP, RFWD3, PNPO, LINS1, STEAP3, PIGV, NHP2, FRMD4A, AGK, VPS11, SMG9, MRPS22, MCOLN1, GATAD2B, ARID1B, CC2D2A, EPG5, NLRC4, KMT2C, IL21, ALOXE3,
ELAC2, SMOC1, NOD2, IRF2BPL, TMEM237, EFL1, FAT4, EHMT1, CAMKMT, NHEJ1, NUBPL, ASXL3, CLPB, ISCA1, ANTXR1, FAR1, PIGO, PIGY, PNPT1, UBE3B, TMEM67, G6PC3, PGAP3, NLRP3, TWIST2,
CYP2R1, GLYCTK, MPLKIP, SLC34A3, NPHP4, PIGW, UNC80, SH3PXD2B, STING1, NEXMIF, KIF7, IYD, MYMK, DUOXA2, UQCC3, AP4B1-AS1

Disease: Growth delay
UMLS: C0456070
